# small intestine carcinoid neuroendocrine tumor

Organism: Caenorhabditis elegans
Source: Alliance of Genome Resources disease annotations
Evidence codes: IEA electronic annotation

A neuroendocrine tumor that has material basis in cells of the neuroendocrine system and that is located in the small intestine.

Associated genes (7):
- clc-5 (Clc-like protein 5): marker via orthology, IEA based on Pmp22 (Rno)
- daf-4 (Cell surface receptor daf-4;Serine/threonine-protein kinase receptor;receptor protein serine/threonine kinase): marker via orthology, IEA based on Tgfbr2 (Rno)
- dys-1 (Dystrophin;Dystrophin-1): marker via orthology, IEA based on Dmd (Rno)
- slt-1 (Slit homolog 1 protein): marker via orthology, IEA based on Slit2 (Rno)
- srp-6 (Serpin domain-containing protein): marker via orthology, IEA based on Serpina10 (Rno)
- srp-7 (Serpin domain-containing protein): marker via orthology, IEA based on Serpina10 (Rno)
- srp-8 (Serpin domain-containing protein): marker via orthology, IEA based on Serpina10 (Rno)

Identifier: DOID:0050925
Parent terms: is a small intestine cancer; is a neuroendocrine tumor
